Organism: Homo sapiens
Source: Enrichr library Rummagene transcription factors
Set type: gene sets mined from supplementary tables of open-access papers
Resource: https://rummagene.com/

Genes (543):
CAD, RRP7BP, SRSF2, CHEK1, LRPPRC, DPH2, UNG, POLR1E, SCO2, DFFB, PSMB10, POLR2I, DDIT4, CISD1, GTF3A, MRPS30, TNFRSF10D, NOP14, TEAD4, CARS1, TSEN2, PRMT3, SLC18B1, FEM1A, OTUD4,
TMEM185B, GTF2F2, SLC1A3, HSPE1, TMEM97, POLR1C, HAUS7, TOR3A, AGPAT5, PTRH2, UCK2, RPUSD2, NPM3, ZNRD2, NINJ1, PA2G4, EARS2, GPM6B, ATAD3C, ZNHIT6, URB2, NIP7, RPL22L1, RRP15, IPO4,
PRMT5, LAD1, RAD51C, KICS2, STC2, SOX8, SUPV3L1, RCN3, BRI3BP, RPP40, PUS7, REXO4, POLE3, ZNF296, ASNS, STEAP3, XPOT, XPO5, PPAN, WDR4, DCAF4L2, NUFIP1, THADA, UBIAD1, HEATR1,
NDC1, POLG2, KLHL21, ZNF593, NOLC1, POLR1B, NXT1, SLC25A26, DUS3L, COMTD1, FAM216A, CEBPB, DDX18, MCM10, LRRC8D, SURF6, REXO2, TFAM, TMEM123, ZDHHC8, LARP1, TOMM40, GPD1L, NKD2, NCOA7,
METTL1, RDH13, PMM2, MTHFD1L, PYCR1, IMP3, NIFK, TFAP4, TIMM10, ATAD3B, LPAR2, FRAT2, PTPRF, AIMP2, PPAN-P2RY11, NOP16, CCDC85B, TNFRSF10C, ZCCHC7, QTRT2, CHRNA5, OGFOD1, RHBDF2, MARCHF2, LSG1,
JPH1, PER2, EEF1B2, THNSL1, TNFRSF10A, POLR3K, ANAPC1, TTF2, DIMT1, RCC2, UBE2G2, RABEPK, DDIT3, ITPA, LGI2, MIX23, EIF4EBP1, ZFAND1, TIGD5, DNMT1, F12, SINHCAF, DHX33, RPUSD1, NOP2,
ESYT1, PIM2, MRPL12, AK2, G3BP1, BZW2, CLBA1, DCAF4L1, EFHD2, GPATCH4, GPHN, MIMS1, ISG20L2, PSPH, MRPL36, NCLN, GTPBP3, NT5DC3, PER3, ABCE1, NR2C2AP, CCDC51, MAK16, ANTKMT, PPAT,
TRIM61, DDX31, FAM89A, ACSM3, HSPH1, SIAH2, SMPDL3B, MPZL2, DUSP23, RPRML, CYP2J2, NPRL3, NDUFAF4, SCARB1, PODXL, NDUFAF2, USP36, PRR7, M6PR, ECE2, STAMBPL1, PLOD3, NAT10, TYSND1, MTERF3,
GRPEL1, MIOS, FBL, BCS1L, TRMT61A, TP53RK, DUSP2, TMEM177, PTDSS1, SLC39A14, TLCD1, RPL29, EEF1E1, ARMC6, RCL1, UTP14A, RAP1GAP2, PCK2, TIMM44, TRIB3, PARVB, TAP2, DMAC1, ISOC2, ENTR1,
RARA, AARS1, NTHL1, PGAM5, RPIA, TFB2M, NUCLEOLIN, COA7, PIGW, LSM10, SLBP, LTBP3, EIF3B, JPT1, SNU13, NOP56, SFXN4, PAM, RSL24D1, POLR3G, NT5C3A, HMBS, ZNF263, CKS1B, PAXIP1,
CDT1, APEX1, ABLIM1, MCM4, TEX10, LMNB2, IARS1, TNFRSF21, SEH1L, SIGMAR1, AFG3L2, RPL6, ABCF2, LRP8, MNT, YDJC, GEMIN6, IMP4, ZNF511, PUS1, TAGLN2, PTRH1, MCM3, SDHAF3, PDSS1,
SMAGP, GLS, DDX21, SLC7A2, TP53, DDX10, TIMCC, MT1X, CPNE1, SLC20A1, CLNS1A, ATAD3A, SLC12A9, DHX37, HAGHL, SLC7A1, RBBP8, MRPS17, BOP1, SNRPF, JDP2, CCT6A, NPRL2, KLF11, RAB3IL1,
WNT10B, THAP4, PUM3, LDHA, GINS3, NEIL2, LCMT2, IMPDH1, ADSS2, ZNF598, SLC25A19, IDH3A, COLGALT1, EXOSC5, CD320, RHBDD1, COQ8A, PDCD2L, HK2, ATF3, PWP1, IMPDH2, NOAZFP, ALDH1B1, SLC1A5,
THEM6, ASS1, MT2A, RRP9, PITPNB, CMTM7, EBNA1BP2, OSER1, MOCOS, MCM7, NT5M, ALDH18A1, DCAF4, MRPS23, CMSS1, RORC, PINX1, EXOSC2, INO80, CTRL, FASTKD4, TMEM109, GAL, MAT2A, TFRC,
DNAAF5, BYSL, YARS1, ZP3, BOD1L2, TLCD3A, UTP14C, AJUBA, LLPH, TMEM52, SLC3A2, CDCA7, PDXP, SLC19A1, HSPBAP1, FANCE, PELP1, RCC1, IPO5, RIOK1, ASNSD1, ADCY3, PFKFB3, SF3A3, MCRIP2,
GFOD1, MTHFD2, AP3M2, DHODH, EXOSC4, MRTO4, POLR1G, SLC6A9, OAF, TRAP1, SRRD, ABCF2-H2BK1, UFSP1, ADORA2B, NUP37, GAR1, MCM6, TOP1MT, BOLA2, PRELID3A, RFC4, WDR12, E2F5, MAD2L1, RRP1B,
PRNP, COA4, CEBPG, SRM, CCDC86, HDHD5, GEMIN5, WDR36, RITA1, MKKS, PASK, ANGEL1, FASTKD1, RALGDS, EPOP, EXO1, EEF2KMT, EXOSC7, RXYLT1, ZNF696, TNFRSF10B, ELP2, WDR46, IL17RB, WDR43,
ALKBH2, SLC25A15, QSOX2, DHCR7, SLC29A1, LYAR, CSTF3, WDR74, PSMG1, RRS1, RMI2, SERBP1, FAH, MAL2, MCM5, CHEK2, CYCS, CHCHD4, DLL3, TXNRD1, NOL6, PPM1F, NUP35, VGF, GEMIN4,
ZMAT3, PRMT1, RRP12, RSL1D1, UTP4, RUVBL1, BID, NOPCHAP1, FLAD1, AEN, POLRMT, SLC46A1, E2F2, THAP11, MRPL17, GNL3, TMEM43, FAM86B2, PNO1, RRP1, NLN, GART, POGK, RPS7, MTAP,
TMEM243, FERMT1, ATRIP, ABCF1, NEMP1, LTV1, DDIAS, SLC29A2, FAM131A, TRIM47, MCOLN2, FAM86B1, BRIX1, ADSL, HBQ1, IPO7, YBX3, TTC27, PODXL2, PFKP, BOLA2B, SLC5A6, MMACHC, MRPS9, PSAT1,
TRMT1, CTU2, CHAC1, SLC25A10, DNAJA3, LRRC20, ADA, JAG2, PRIM1, CTPS1, RRP7A, ATF4, HSPA9, CYB5D1, CIART, ZNF239, PAICS, MRPS34, GPT2, FEN1, MYBBP1A, SNAPC4, ALG3, DKC1, RASL11B,
TTYH2, SDAD1, CDC25A, RFC3, PPRC1, PABPC1L, SLC35F2, RPF2, CDCA4, EPRS1, DCTPP1, UBL4A, PHB1, GTPBP4, STARD7, BOD1, MRPS12, NABP1

Gene list: PMC7441006-41388 2020 1389 MOESM2 ESM.xlsx-Supplementary Table 1-Prostate-Specific MYC Overexpression MYC
Study: PMC7441006
